# spermatogenic failure 14

Organism: Homo sapiens
Source: Alliance of Genome Resources disease annotations
Evidence codes: IAGP association of genotype and phenotype

A spermatogenic failure that is characterized by male infertility due to azoospermia with sperm maturation arrest in the spermatid stage that has material basis in mutation in the ZMYND15 gene on chromosome 17p13.

Associated genes (1):
- ZMYND15 (zinc finger MYND-type containing 15): implicated, IAGP

Identifier: DOID:0070179
Synonyms: SPGF14
Parent terms: is a autosomal recessive disease; is a spermatogenic failure; is a azoospermia
